Transcription factor: ZNF566 (zinc finger protein 566)
Species: Homo sapiens
Database: ChEA3 tissue library, upper GI
Content: genes co-expressed with the factor in samples of this tissue

Co-expressed genes (300):
TRAV39, NRBF2P4, RBM17P3, NOP56P1, CYP51A1P3, ELMO1, SLC6A2, RPL12P16, RPL12P23, MYADML, CLVS1, CNTNAP1, MAP2K4P1, BRI3BPP1, ACRV1, ZBTB46, RPS20P22, FRG1GP, SARDH, LRGUK, TEX13C, CH17-260O16.1, NBPF25P, AC254788.1, RPL34P1,
NEDD1, PMPCB, FITM2, CLEC2D, VKORC1, FNDC5, ADGRF5P1, APOC1P1, SEMA3A, CCDC43, PRSS36, FBLN1, HEATR6, GS1-124K5.2, POU5F1B, SLC13A4, NMUR1, DONSON, FMNL2, FADS1, YPEL5P2, HSPBAP1, SLC35A5, RPS7P14, DUT,
USP37, METTL1, CICP22, RP11-747I9.1, SPACA1, NT5M, NBPF2P, CTD-2015H6.2, AC004453.8, BTF3P7, ZBTB38, ZSCAN4, MEI4, FAM209A, LYRM9, CDH12P4, PAQR5, RP11-162A12.3, USP9YP30, THBS2, RPS6KA5, RP11-75L1.2, THEM4, PHB1P19, SANBR,
RPL12P6, YTHDF2P1, RP11-512F24.1, MMP2, ANKDD1A, RPL23AP59, TRIM9, MEF2C, TMED11P, SLC26A7, OXLD1, DCAF4, SNRPGP14, AC011742.3, RP11-403N16.5, RP11-345J13.1, BP-21201H5.1, ABCC10, AC000374.1, CDKL1, ZKSCAN7, RPL7AP6, ZNF44, RPL21P28, TPT1P5,
CLEC3A, ABHD4, RP11-226E21.4, C6orf136, EIF4A2P3, ARHGAP42, GNAQP1, AC019097.7, RPL23AP85, RP11-139K1.2, ARL14EP, ZNF385C, CDH12P1, CDH12P3, RP11-974F13, RP11-730A19.5, CXCL12, PRELID1P1, NCOR1P1, CDKL5, RPL23AP61, HNMT, TNFRSF13B, HACE1, TBL1XR1,
CDA, RP11-974F13.1, RPL17P20, FERMT2, CMYA5, GOLGA8Q, TMEM43, FOXD1, RFX4, RP11-591L14.1, RP13-685P2.7, SPATA7, SPDYE10, MGARP, ZNF490, NEFH, USP31, CT45A5, LY6G6E, SVEP1, SIGLEC9, ADAMTS2, TESK2, ASNSD1, CT45A10,
LYRM7, NAV3, RP11-275I14.2, FAM149A, POT1, RP11-307A17.2, PARP16, MEIS2, TENM1, LIMD2, PSMB5, TSR3, ARHGAP28, MYH10, ZNF587P1, STX4, SEPTIN14P19, WDTC1, FAM76A, SCAND1, RPL32P3, ARGFXP1, SMPD4P1, DSE, CXCR5,
RP11-762H8.2, NLRP3, MTND4P32, TFAM, RP1-296G17.3, ZC3HAV1L, GABPB2, FANCA, DUSP28, SPRY3, UGT2B4, TIMM8B, ZNF329, CCDC162P, APBB1, C5AR2, ENTPD2, MX2, ZNF611, TMEM41A, FRK, TMC2, RP13-228J13.5, SLITRK6, POLK,
LRRC38, RP11-369K16.1, RPSA2, SHOX2, MTCO1P15, TERF2, SLC22A16, PARP6, RP11-193E15.4, STAR, XXBAC-BCX105D18.9, STXBP5L, RP11-894J14.5, MTAP, AC011742.5, TAF1L, SRRD, CATSPERB, SNRPD2P1, RPS3AP23, PPT2-EGFL8, ATP5MC1, SLCO5A1, RIPOR2, RPL17P3,
Z83313.1, SCGB2B2, NXF2, NKAIN4, USP9YP12, TNNT2, RPL30P3, CDK15, RP11-45P15.2, CDC45, BBS7, GLB1L, NMRAL1, RP11-570G20.1, DET1, ZNF471, SDK2, SLC60A2, CAPRIN2, CHAF1B, GOLGA6L22, YTHDC2, TSPAN5, ANGPT4, AC073072.1,
GFAP, TMEM126A, RP11-611L7.2, RP11-466F5.9, NBPF15, RAP1GDS1, IFIT5, RASGRF2, TRIM73, CH17-13I23.1, ITPKB, RP11-92K2.2, HSD17B13, NT5C3AP1, ACHE, C18orf63, PPIAP13, EPM2AIP1, AC004824.1, AC004824.2, CATSPERG, FGFR1, LL0XNC01-116E7.5, RP11-508N12.3, ACTR3B,
NCKAP5, TBPL2, RP11-254G11.1, NPM1P43, SLC25A27, MPV17L, ZNF606, BORCS5, RBP1, SLC2A10, TMEM216, LRRC37B, LDHAL6CP, SLC39A3, RP11-302F12.1, RPL31P49, LLPH, AL592183.1, WTIP, CSMD1, PSMD9, AC005019.2, BAIAP3, RNLS, TMEM102
